GO term: histone binding
Species: Candidozyma auris
Database: Gene Ontology annotations
Description: Binding to a histone, any of a group of water-soluble proteins found in association with the DNA of eukaryotic or archaeal chromosomes. They are involved in the condensation and coiling of chromosomes during cell division and have also been implicated in gene regulation and DNA replication. They may be chemically modified (methylated, acetlyated and others) to regulate gene transcription.
Identifier: GO:0042393
Parent terms: is a protein binding
Aspect: molecular function
Evidence codes: IEA electronic annotation

Genes annotated directly: enables, IEA (5):
- B9J08_002365
- B9J08_002458
- B9J08_001192
- B9J08_001904
- CJI97_002002
